Organism: Xenopus tropicalis
Source: Gene Ontology annotations
Aspect: molecular function
Evidence codes: IBA biological aspect of ancestor; IEA electronic annotation

Genes annotated directly (3):
- calm1: enables, IEA
- phkg1: enables, IEA; IBA
- phkg2: enables, IEA; IBA

GO term: phosphorylase kinase activity
Catalysis of the reaction: 4 ATP + 2 phosphorylase b = 4 ADP + phosphorylase a.
Identifier: GO:0004689
Synonyms: phosphorylase kinase, intrinsic catalyst activity
Parent terms: is a calcium/calmodulin-dependent protein kinase activity
